Set: Andersen Tawil syndrome
Species: Homo sapiens
Database: Enrichr library Rare Diseases AutoRIF ARCHS4 Predictions
Set type: genes associated with a disease
Resource: https://amp.pharm.mssm.edu/geneshot/

Genes (200):
ACOD1, ACSL1, ACTN2, ADGRE2, ADORA2A, ADSS1, ALDH4A1, ALPK3, AMPD3, AP5B1, APOBEC2, AQP9, ARHGAP31, ARHGEF10L, ARHGEF11, ASAH1, ASB10, ATP2A1, BCL3, C10orf71, C1QC, C3AR1, C5AR1, CASQ1, CCR1,
CCR5, CCRL2, CD14, CD163, CD274, CD68, CEBPB, CH17-472G23.4, CKM, CKMT2, CLEC4E, CMYA5, COQ8A, CORO6, COX6A2, CREG1, CSF1R, CSRP3, CTSS, CTSZ, CXCL3, CYBB, CYP27A1, DENND5A, DHRS7C,
DHX58, EHBP1L1, EHD1, EMILIN2, ENO3, FBXO40, FCGRT, FHL1, FHL3, FITM1, FOXO4, FTL, FYCO1, GAMT, GPR84, GRAMD1A, GRN, HCK, HHATL, HJV, HRC, HSPB7, ICAM1, IFI30, IL10RA,
IL1B, IL1RN, IL27, IRAK2, ITGAX, JPH2, KLHL31, KLHL38, KLHL41, KMO, LACTB, LDB3, LDHD, LILRA6, LILRB1, LILRB2, LILRB3, LILRB4, LILRB5, LMOD2, LRRC14B, LRRC2, LRRC39, LYN, MAN2B1,
MAPKAPK2, MB, MGAT1, MMP19, MMP9, MOB3C, MSC, MX2, MYL3, MYO18A, MYOM1, MYOM2, MYOM3, MYOZ1, MYOZ2, MYPN, NCF2, NIBAN1, NINJ1, NPL, NRAP, OBSCN, OGDH, OPTN, OSCAR,
PDE4DIP, PEBP4, PERM1, PFKFB1, PFKFB3, PGAM2, PIK3AP1, PIK3R5, PILRA, PLAUR, PLEKHM2, PLEKHO2, PLPP7, PPP1R3A, PRKACA, PSAP, PTP4A3, PYGM, RAB7B, RASSF4, RHOQ, RILP, RNF144B, RNF19B, RP5-966M1.6,
RPL3L, SGCA, SGCG, SIGLEC1, SIGLEC9, SIRPA, SLAMF7, SLC15A3, SLC2A6, SLC43A2, SLN, SMCO1, SMTNL1, SMYD1, SNTA1, SOCS3, SOD2, SPI1, SQOR, SRL, STAB1, STK40, STX11, STYXL2, SVIL,
SYNPO, SYNPO2L, TCAP, TLR2, TLR4, TMEM38A, TNFAIP2, TNFRSF1B, TNIP1, TNNC1, TNNI2, TOM1, TRAF1, TRDN, TRIM54, TRIP10, TXLNB, TYMP, UNC45B, VSIG4, WI2-1896O14.1, XIRP1, XIRP2, ZC3H12A, ZNF710
